# MARK2 (microtubule affinity regulating kinase 2)

Organism: Homo sapiens
Source: KEA3, STRING.bind library
Content: physical partners from STRING

Interacting proteins (19):
- MTOR (mechanistic target of rapamycin kinase)
- TP53 (tumor protein p53)
- YWHAQ (tyrosine 3-monooxygenase/tryptophan 5-monooxygenase activation protein theta)
- BRAF (B-Raf proto-oncogene, serine/threonine kinase)
- S100A8 (S100 calcium binding protein A8)
- YWHAG (tyrosine 3-monooxygenase/tryptophan 5-monooxygenase activation protein gamma)
- YWHAZ (tyrosine 3-monooxygenase/tryptophan 5-monooxygenase activation protein zeta)
- RAP1A (RAP1A, member of RAS oncogene family)
- MAP2K2 (mitogen-activated protein kinase kinase 2)
- SFN (stratifin)
- YWHAE (tyrosine 3-monooxygenase/tryptophan 5-monooxygenase activation protein epsilon)
- MAP2K1 (mitogen-activated protein kinase kinase 1)
- LRRK2 (leucine rich repeat kinase 2)
- CAMK1 (calcium/calmodulin dependent protein kinase I)
- RAP1B (RAP1B, member of RAS oncogene family)
- KSR1 (kinase suppressor of ras 1)
- YWHAB (tyrosine 3-monooxygenase/tryptophan 5-monooxygenase activation protein beta)
- YWHAH (tyrosine 3-monooxygenase/tryptophan 5-monooxygenase activation protein eta)
- MTCL1 (microtubule crosslinking factor 1)
